Organism: Mus musculus
Source: miEAA, GO Annotations indirect mature

microRNAs (108):
- mmu-let-7a-5p
- mmu-let-7b-5p
- mmu-let-7c-5p
- mmu-miR-101a-3p
- mmu-miR-101b-3p
- mmu-miR-1187
- mmu-miR-1195
- mmu-miR-1198-5p
- mmu-miR-1199-5p
- mmu-miR-122-5p
- mmu-miR-124-3p
- mmu-miR-125b-5p
- mmu-miR-129-5p
- mmu-miR-132-3p
- mmu-miR-133a-3p
- mmu-miR-144-3p
- mmu-miR-146b-5p
- mmu-miR-15a-5p
- mmu-miR-17-5p
- mmu-miR-181a-5p
- mmu-miR-18a-5p
- mmu-miR-1927
- mmu-miR-1930-5p
- mmu-miR-1954
- mmu-miR-1962
- mmu-miR-19b-3p
- mmu-miR-1a-3p
- mmu-miR-1b-5p
- mmu-miR-210-3p
- mmu-miR-223-3p
- mmu-miR-23b-3p
- mmu-miR-24-3p
- mmu-miR-26a-5p
- mmu-miR-27b-3p
- mmu-miR-291b-3p
- mmu-miR-296-3p
- mmu-miR-297b-3p
- mmu-miR-298-5p
- mmu-miR-29a-3p
- mmu-miR-29b-1-5p
- mmu-miR-29b-3p
- mmu-miR-3065-5p
- mmu-miR-3074-5p
- mmu-miR-3089-5p
- mmu-miR-3090-5p
- mmu-miR-30b-5p
- mmu-miR-30e-5p
- mmu-miR-3110-3p
- mmu-miR-324-3p
- mmu-miR-329-3p
- mmu-miR-335-3p
- mmu-miR-335-5p
- mmu-miR-340-5p
- mmu-miR-342-3p
- mmu-miR-344g-3p
- mmu-miR-346-3p
- mmu-miR-3470a
- mmu-miR-34a-5p
- mmu-miR-34b-5p
- mmu-miR-350-3p
- mmu-miR-362-3p
- mmu-miR-362-5p
- mmu-miR-370-3p
- mmu-miR-377-3p
- mmu-miR-383-5p
- mmu-miR-425-5p
- mmu-miR-451a
- mmu-miR-466a-3p
- mmu-miR-466a-5p
- mmu-miR-466b-3p
- mmu-miR-466c-3p
- mmu-miR-466d-3p
- mmu-miR-466d-5p
- mmu-miR-466e-3p
- mmu-miR-466e-5p
- mmu-miR-466f-3p
- mmu-miR-466i-3p
- mmu-miR-466i-5p
- mmu-miR-466k
- mmu-miR-466l-5p
- mmu-miR-466m-3p
- mmu-miR-466n-3p
- mmu-miR-466n-5p
- mmu-miR-466o-3p
- mmu-miR-466p-3p
- mmu-miR-466p-5p
- mmu-miR-466q
- mmu-miR-467f
- mmu-miR-467g
- mmu-miR-485-5p
- mmu-miR-494-3p
- mmu-miR-499-5p
- mmu-miR-500-3p
- mmu-miR-501-3p
- mmu-miR-544-3p
- mmu-miR-615-5p
- mmu-miR-669c-3p
- mmu-miR-669f-3p
- mmu-miR-677-5p
- mmu-miR-7001-3p
- mmu-miR-709
- mmu-miR-717
- mmu-miR-758-3p
- mmu-miR-760-3p
- mmu-miR-7b-5p
- mmu-miR-875-5p
- mmu-miR-879-5p
- mmu-miR-9-5p

microRNA set: cellular response to glucose stimulus (GO:0071333)
